Kinase: HIPK4 (homeodomain interacting protein kinase 4)
Species: Homo sapiens
Database: KEA3, STRING.bind library
Content: physical partners from STRING

Interacting proteins (21):
- ZNF281 (zinc finger protein 281)
- PFKP (phosphofructokinase, platelet)
- SSR4 (signal sequence receptor subunit 4)
- SFXN2 (sideroflexin 2)
- CTSB (cathepsin B)
- CDIPT (CDP-diacylglycerol--inositol 3-phosphatidyltransferase)
- LBR (lamin B receptor)
- DYRK1A (dual specificity tyrosine phosphorylation regulated kinase 1A)
- AKAP8 (A-kinase anchoring protein 8)
- YTHDF2 (YTH N6-methyladenosine RNA binding protein F2)
- CNOT8 (CCR4-NOT transcription complex subunit 8)
- HIPK1 (homeodomain interacting protein kinase 1)
- AFG3L2 (AFG3 like matrix AAA peptidase subunit 2)
- LPCAT1 (lysophosphatidylcholine acyltransferase 1)
- ARAF (A-Raf proto-oncogene, serine/threonine kinase)
- ACSL3 (acyl-CoA synthetase long chain family member 3)
- YME1L1 (YME1 like 1 ATPase)
- TRABD (TraB domain containing)
- MCM7 (minichromosome maintenance complex component 7)
- CNOT7 (CCR4-NOT transcription complex subunit 7)
- NUP188 (nucleoporin 188)
